Organism: Mus musculus (genes given as human orthologs)
Source: Harmonizome dataset MPO Gene-Phenotype Associations
Set type: phenotype
Association: gene-phenotype associations from phenotyping studies of knockout mice
Measurement: association by various assays depending on phenotype

Genes (31):
ADIPOR2, FTO, PRCP, PPARGC1B, CIDEC, GCGR, GPAM, MBD5, SAMD4A, SIK3, GFRA2, NCOR1, SLC2A4, ARRDC3, RBL1, PLVAP, PPARG, PGF, BSCL2, MAPK8, CEBPB, RMI1, EIF4EBP1, PNRC2, G0S2,
LEPR, ANGPTL3, BAG3, PDE3B, CHRM3, PHF2

Gene set: decreased gonadal fat pad weight
less than average weight of the encapsulated adipose tissue associated with the ovaries or testes (Mammalian Phenotype Ontology, MP_0009283)
Link: http://www.informatics.jax.org/searches/Phat.cgi?id=MP:0009283
